# neonatal jaundice

Organism: Homo sapiens
Source: Rat Genome Database disease ontology annotations
Evidence codes: EXP inferred from experiment; IAGP association of genotype and phenotype

A pigmentation disease characterized by a high level of bilirubin in the blood, causing a yellowing of the skin and other tissues of a newborn infant.

Genes annotated directly (2):
- G6PD (glucose-6-phosphate dehydrogenase): IAGP PMID:24460025
- NR1I2 (nuclear receptor subfamily 1 group I member 2): EXP from CTD PMID:22371261

Further genes annotated to more specific terms (4):
ABCC2, ABCC3, RDX, SLCO1A2

Identifier: DOID:2383
Synonyms: icterus gravis neonatorum; neonatal icterus; physiological neonatal jaundice; severe jaundice in neonate; severe jaundice in newborn
Parent terms: is a pigmentation disease; is a Neonatal Hyperbilirubinemia
Child terms with annotated genes: Dubin-Johnson syndrome (4)
